GO term: mammalian oogenesis stage
Species: Rattus norvegicus
Database: Gene Ontology annotations
Description: A reproductive process that is a step in the formation and maturation of an ovum or female gamete from a primordial female germ cell.
Identifier: GO:0022605
Synonyms: mammalian oogenesis process
Parent terms: is a multicellular organismal reproductive process; part of oogenesis
Child terms with annotated genes: primary follicle stage (2); multi-layer follicle stage (3); fused antrum stage (8)
Aspect: biological process
Evidence codes: ISO sequence orthology

Genes annotated directly (2):
- Akt1 (AKT serine/threonine kinase 1): acts upstream of or within, ISO
- Rps6 (ribosomal protein S6): acts upstream of or within, ISO

Further genes annotated to more specific terms (12):
- Amh (anti-Mullerian hormone)
- Bmp15 (bone morphogenetic protein 15)
- Bmpr1b (bone morphogenetic protein receptor type 1B)
- Ereg (epiregulin)
- Gdf9 (growth differentiation factor 9)
- Gpr149 (G protein-coupled receptor 149)
- Nppc (natriuretic peptide C)
- Npr2 (natriuretic peptide receptor 2)
- Ptx3 (pentraxin 3)
- Tnfaip6 (TNF alpha induced protein 6)
- Ythdc1 (YTH N6-methyladenosine RNA binding protein C1)
- Zfp830 (zinc finger protein 830)
